Gene list: VIPR1
Species: Homo sapiens
Database: Harmonizome dataset Pathway Commons Protein-Protein Interactions
Description: vasoactive intestinal peptide receptor 1. This gene encodes a receptor for vasoactive intestinal peptide, a small neuropeptide. Vasoactive intestinal peptide is involved in smooth muscle relaxation, exocrine and endocrine secretion, and water and ion flux in lung and intestinal epithelia. Its actions are effected through integral membrane receptors associated with a guanine nucleotide binding protein which activates adenylate cyclase. Several transcript variants encoding different isoforms have been found for this gene. [provided by RefSeq, Oct 2011] (NCBI Entrez Gene Database, 7433)
Link: http://www.ncbi.nlm.nih.gov/gene/7433
Set type: interacting protein
Association: protein-protein associations from low-throughput or high-throughput protein-protein interaction data
Measurement: association by data aggregation

Genes (17):
- ADCYAP1 (adenylate cyclase activating polypeptide 1)
- RAMP3 (receptor activity modifying protein 3)
- GNAI1 (G protein subunit alpha i1)
- HLA-B (major histocompatibility complex, class I, B)
- GNAS (GNAS complex locus)
- CALM1 (calmodulin 1)
- PTMA (prothymosin alpha)
- WASL (WASP like actin nucleation promoting factor)
- PFN1 (profilin 1)
- GPRASP1 (G protein-coupled receptor associated sorting protein 1)
- GNAQ (G protein subunit alpha q)
- VIP (vasoactive intestinal peptide)
- TINF2 (TERF1 interacting nuclear factor 2)
- SCT (secretin)
- RAMP2 (receptor activity modifying protein 2)
- CFTR (CF transmembrane conductance regulator)
- RAMP1 (receptor activity modifying protein 1)
